Gene list: SNF1
Species: Saccharomyces cerevisiae
Database: YeastEnrichr library PPI Hubs BioGRID 2018
Set type: interaction partners of the named gene

Genes (243):
ADR1, AGE2, AKINBETA1, ALD6, ALY2, APC4, AQY3, ARF1, ARF3, ARV1, AT4G16360, ATP2, BDF2, BFR1, BMH1, BMH2, BSP1, BUD14, BUL2, Camkk2, CCDC33, CCT6, CDC13, CDC14, CDC19,
CDC5, CFT1, CMS1, CNM67, CNS1, COP1, CPA2, CRM1, CSE4, CTK1, CYR1, DBF2, DGR2, DHH1, DRE2, DST1, EFT1, EFT2, ELM1, ENO2, ERG5, FAS2, FOX2, FUS3, FYV5,
GAL4, GAL83, GCN2, GCN5, GIS4, GLC7, GLN3, GLO3, GND2, GPD2, GSF2, GSM1, GZF3, HAS1, HCA4, HCM1, HCR1, HHT1, HOS4, HRK1, HSF1, HSP82, HXK2, IKZF3, IMD2,
IMD3, IMD4, ISA1, ISW1, JJJ1, KRTAP4-12, LAC1, LAF1, LEO1, LHP1, LYS20, LYS21, MDFI, MED6, MEOX2, MFT1, MGS1, MIG1, MIG2, MIG3, MMS22, MRPL4, MSN2, NEJ1, NET1,
NIP1, NOP53, NPR1, NQM1, NRG1, NRG2, NSG1, NTR2, NUF2, NUT2, OSH3, PAC1, PAH1, PDC1, PDR3, PDS1, PEX13, PFK1, PFK2, PFK26, PFK27, PHO4, PHO91, PIB2, POR1,
POR2, POT1, PPM1A, PPP1CA, PPP2CA, PRB1, PRKAB1, PRKAG1, PRL1, PSK1, PTH1, PUF2, PXP2, RAD30, RCK1, RDS2, REG1, REG2, RGC1, RIB2, RIM4, ROD1, ROG3, RPA34, RPA43,
RPC82, RPL17B, RPL1A, RPL1B, RPL23A, RPL23B, RPL3, RPL4A, RPL5, RPL6A, RPL6B, RPL7A, RPL8A, RPN2, RPP0, RPS20, RPS8A, RPS8B, RRP15, RSA4, RSP5, RTK1, RUD3, SAK1, SBE22,
SCH9, SCP160, SDS22, SEC2, SEC7, SEG1, SET5, SHE3, SHS1, SIN4, SIP1, SIP2, SIP3, SIP4, SIP5, SIS1, SIT4, SKA1, SKT5, SMT3, SMY1, SNF1, SNF4, SPRY2, SPT16,
SRB6, SSA1, SSA2, SSB1, SSB2, SSC1, SSD1, SSF2, SSN3, SSN8, STD1, STI1, STM1, STR3, SWI6, SWM2, TAL1, TDH2, TDH3, TEF1, TEF2, TES1, TOM71, TOS4, TPO3,
TRIM27, TRM1, UBI4, UBP10, UBP6, UBP7, UBP8, USB1, VAM6, VHS3, YAT2, YBL055C, YBR096W, YHR214C-C, YKL091C, YNL284C-A, YPK2, YPR158C-C
